Organism: Mus musculus (genes given as human orthologs)
Source: Harmonizome dataset MPO Gene-Phenotype Associations
Set type: phenotype
Association: gene-phenotype associations from phenotyping studies of knockout mice
Measurement: association by various assays depending on phenotype

Genes (62):
DDR2, NCOA3, AGT, FANCL, ARHGDIA, PGR, SGPL1, SH2B1, AFP, PTX3, GPR149, LEPR, TBPL2, ESR2, MST1R, IRS2, UBB, CSF1, CYP19A1, FKBP4, NOS1, ESR1, ADAMTS1, KISS1, CSF2,
HR, ZP3, NR1H3, NRIP1, PTGER2, EGR1, GJA4, PDE4D, CCND2, PTGS2, AMBP, PRLR, LIPC, GHR, SIRT1, TAF4B, KISS1R, RSPO2, TSHR, AHR, PABPC1L, CYP27B1, CEBPB, NPC1, GJA1,
FSHR, NHLH2, BMP15, YBX2, CAMK4, ZP2, NOS3, TP73, CGA, TNFAIP6, CFTR, ERCC2

Gene list: abnormal ovulation
aberration in the release of an ovum from a rupturing Graafian follicle, normally regulated by a surge in luteinizing hormone (Mammalian Phenotype Ontology, MP_0001928)
Link: http://www.informatics.jax.org/searches/Phat.cgi?id=MP:0001928
